Organism: Homo sapiens
Source: Enrichr library Jensen TISSUES
Set type: genes or proteins expressed in a tissue or cell type
Resource: http://tissues.jensenlab.org/

Genes (9):
- CNBD1 (cyclic nucleotide binding domain containing 1)
- CRNKL1 (crooked neck pre-mRNA splicing factor 1)
- CWC27 (CWC27 spliceosome associated cyclophilin)
- LIAS (lipoic acid synthetase)
- MARS2 (methionyl-tRNA synthetase 2, mitochondrial)
- MCEMP1 (mast cell expressed membrane protein 1)
- MIR4328 (microRNA 4328)
- NODAL (nodal growth differentiation factor)
- STK10 (serine/threonine kinase 10)

Gene list: Vermiform_appendix
